Gene list: germ cell compartment expansion absent WBPhenotype:0001981
Species: Caenorhabditis elegans
Database: WormEnrichr library Phenotypes WormBase 2018
Set type: genes associated with a phenotype

Genes (62):
- ran-1 (GTP-binding nuclear protein ran-1)
- pbs-2 (Proteasome subunit beta)
- cdc-25.1 (M-phase inducer phosphatase cdc-25.1)
- rps-9 (Small ribosomal subunit protein uS4)
- ubq-2 (Ubiquitin)
- trcs-2 (TRansport of membrane to Cell Surface)
- rps-19 (Small ribosomal subunit protein eS19)
- hsp-1 (Heat shock protein hsp-1)
- rps-20 (Small ribosomal subunit protein uS10)
- rbx-1 (RING-box protein 1)
- vha-11 (V-type proton ATPase subunit C)
- rps-15 (Small ribosomal subunit protein uS19)
- rpl-26 (Large ribosomal subunit protein uL24)
- ZC434.4 (Ribosomal RNA-processing protein 7 homolog)
- rpl-13 (Large ribosomal subunit protein eL13)
- ned-8 (Ubiquitin-like protein NEDD8)
- inx-14 (Innexin-14)
- mog-5 (putative pre-mRNA-splicing factor ATP-dependent RNA helicase mog-5)
- fasn-1 (Fatty acid synthase)
- rps-27A (Ubiquitin-like protein 1)
- csn-6 (COP9 signalosome complex subunit 6)
- snr-7 (putative small nuclear ribonucleoprotein G)
- vps-4 (vesicle-fusing ATPase)
- rps-8 (Small ribosomal subunit protein eS8)
- Y48G8AL.7 (Origin recognition complex subunit 6)
- rpl-39 (Large ribosomal subunit protein eL39)
- pcf-11 (CID domain-containing protein;Polyadenylation and cleavage factor homolog 11)
- ctps-1 (CTP synthase)
- rps-26 (Small ribosomal subunit protein eS26)
- rpl-12 (Large ribosomal subunit protein uL11)
- eif-2beta (Eukaryotic translation initiation factor 2 subunit 2)
- rps-5 (Small ribosomal subunit protein uS7)
- rpl-17 (Large ribosomal subunit protein uL22)
- tads-1 (Replication termination factor 2)
- grl-10 (Ground-like domain-containing protein)
- inx-9 (Innexin)
- rps-23 (Small ribosomal subunit protein uS12)
- erfa-1 (Eukaryotic peptide chain release factor subunit 1)
- rpl-10a (Large ribosomal subunit protein uL1)
- inx-8 (Innexin-8)
- chs-1 (Chitin synthase chs-1)
- mup-4 (Transmembrane matrix receptor MUP-4)
- trcs-1 (Alpha/beta hydrolase fold-3 domain-containing protein)
- pas-4 (Proteasome subunit alpha type-7)
- cyb-3 (G2/mitotic-specific cyclin-B3)
- lpin-1 (LNS2/PITP domain-containing protein)
- rps-3A (Small ribosomal subunit protein eS1)
- snr-6 (putative small nuclear ribonucleoprotein E)
- ran-2 (Ran GTPase-activating protein 2)
- rpl-15 (Large ribosomal subunit protein eL15)
- ostb-1 (Dolichyl-diphosphooligosaccharide--protein glycosyltransferase 48 kDa subunit)
- rps-7 (Small ribosomal subunit protein eS7)
- rpl-31 (Large ribosomal subunit protein eL31)
- eif-3.I (Eukaryotic translation initiation factor 3 subunit I;Serine-threonine kinase receptor-associated protein)
- pas-5 (Proteasome subunit alpha type-5)
- snr-5 (putative small nuclear ribonucleoprotein F)
- lsm-5 (U6 snRNA-associated Sm-like protein LSm5)
- rps-10 (Plectin/eS10 N-terminal domain-containing protein)
- gld-1 (Female germline-specific tumor suppressor gld-1)
- eef-1A.1 (Elongation factor 1-alpha)
- eif-3.C (Eukaryotic translation initiation factor 3 subunit C)
- rpn-6.1 (putative 26S proteasome regulatory subunit rpn-6.1)
